# secondary hyperparathyroidism

Organism: Rattus norvegicus
Source: Rat Genome Database disease ontology annotations
Evidence codes: IDA direct assay; IEP expression pattern; IMP mutant phenotype; ISO sequence orthology

Abnormally elevated PARATHYROID HORMONE secretion as a response to HYPOCALCEMIA. It is caused by chronic KIDNEY FAILURE or other abnormalities in the controls of bone and mineral metabolism, leading to various BONE DISEASES, such as RENAL OSTEODYSTROPHY.

Genes annotated directly (14):
- Abcg2 (ATP binding cassette subfamily G member 2): treatment, IEP PMID:27988213
- Acp5 (acid phosphatase 5, tartrate resistant): ISO from CTD PMID:21985997
- Alpl (alkaline phosphatase, biomineralization associated): ISO from CTD PMID:22373954
- Casr (calcium-sensing receptor): ISO PMID:11044218 | severity, ISO PMID:19640368
- Crp (C-reactive protein): ISO from CTD PMID:21350317
- Eng (endoglin): ISO PMID:18398016
- Gnas (GNAS complex locus): ISO from ClinVar PMID:25741868
- Il6 (interleukin 6): ISO from CTD PMID:21350317
- Kl (Klotho): IEP PMID:20631679
- Pin1 (peptidylprolyl cis/trans isomerase, NIMA-interacting 1): IDA PMID:19770516
- Ptgs2 (prostaglandin-endoperoxide synthase 2): IMP PMID:21335517; ISO PMID:21335517
- Pth (parathyroid hormone): IDA PMID:23499504; IEP PMID:21335517; ISO PMID:12046039; 2 more | treatment, ISO PMID:23529273
- Tnfrsf11b (TNF receptor superfamily member 11B): treatment, ISO PMID:22156488
- Vdr (vitamin D receptor): treatment, IEP PMID:8807569

Further genes annotated to more specific terms (2):
Ptger2, Ccn6

Identifier: DOID:12466
Synonyms: secondary hyperparathyroidisms
Parent terms: is a hyperparathyroidism
Child terms with annotated genes: secondary hyperparathyroidism of renal origin (1); renal osteodystrophy (2)
